LRRIQ3 (Homo sapiens): relations recorded in curated interaction databases

LRRIQ3 interacts with DDX39A (BioGRID) [PMID 32393512]; GNB4 (BioGRID) [PMID 26186194]; HNRNPU (IntAct/BioGRID) [PMID 30021884]; LYN (BioGRID) [PMID 23503679]; NCK2 (IntAct/BioGRID) [PMID 25416956, 26871637]; NR4A1 (BioGRID) [PMID 21988832]; PGAM2 (BioGRID) [PMID 33961781]; R3HCC1L (IntAct/BioGRID) [PMID 26186194, 28514442].